microRNA set: LRMP
Species: Homo sapiens
Database: miEAA, NPInter mature

microRNAs (10):
hsa-miR-1224-3p, hsa-miR-140-3p, hsa-miR-21-3p, hsa-miR-216a-3p, hsa-miR-27b-3p, hsa-miR-3184-3p, hsa-miR-3681-3p, hsa-miR-409-5p, hsa-miR-423-5p, hsa-miR-7-2-3p
